# Hyperphosphatemia (disorder)

Organism: Homo sapiens
Source: DisGeNET, all sources
Class: Disease or Syndrome

Score 0.3 or more (4):
PTH GALNT3 FGF23 KL

Score 0.1 to 0.3 (16):
GNAS, CACNA1S, CASR, GNA11, LMNA, TNFRSF11B, PDE4D, PRKAR1A, RYR1, TBCE, STX16, GCM2, ZMPSTE24, PGAP2, FAM111A, GNAS-AS1

Score below 0.1, mostly text-mined (45):
HPT, SLC9A3, ACTB, ADH1B, AGER, ALB, BGLAP, CEACAM1, BMP2, BMP4, BMP7, RUNX2, CRP, CYP11B2, CYP24A1, CYP27B1, ECE1, EDN1, FGFR1, GABPA, IL6, ILK, NFE2L2, PIK3C2A, PPARG,
PTH1R, REN, SHMT1, ADAM17, TGFB1, TP53, UCHL1, VDR, STC2, RAPGEF5, SLC34A2, SIRT1, SOST, WWOX, SMPD3, COASY, KAT8, PTRH1, SLC34A3, MIR30B

UMLS: C0085681
